# High bone mass osteogenesis imperfecta

Organism: Homo sapiens
Source: Orphanet rare diseases and associated genes

High bone mass osteogenesis imperfecta is a rare, genetic, primary bone dysplasia disorder characterized by increased bone fragility, manifesting with multiple, childhood-onset, vertebral and peripheral fractures, associated with increased bone mass density on radiometric examination. Patients typically present normal or mild short stature and dentinogenesis, hearing, and sclerae are commonly normal.

Associated genes (3):
- BMP1 (bone morphogenetic protein 1): disease-causing germline mutation(s), PMID:27264419
- COL1A1 (collagen type I alpha 1 chain): disease-causing germline mutation(s), PMID:21344539
- COL1A2 (collagen type I alpha 2 chain): disease-causing germline mutation(s), PMID:21344539

Identifier: ORPHA:314029
Parent terms: is a Primary bone dysplasia with increased bone density
